increased placental labyrinth size
Mus musculus, Mouse Genome Informatics, Mammalian Phenotype annotations of single-gene genotypes

increase in the size of the structure where embryonic blood vessels are surrounded by trophoblast cells and maternal blood

Identifier: MP:0011520
Synonyms: enlarged placental labyrinth
Parent terms: is a abnormal placenta labyrinth size
Child terms with annotated genes: thick placenta labyrinth (3)

Genes whose perturbation gives this phenotype (3):
- Il10 (interleukin 10): Il10<tm1Cgn>/Il10<tm1Cgn> PMID:12842419
- Gpc3 (glypican 3): Gpc3<tm1Arge>/Y PMID:11846487
- Cbs (cystathionine beta-synthase): Cbs<tm1Unc>/Cbs<tm1Unc> PMID:16984962

Further genes annotated to more specific terms (3):
Rictor, Mlst8, Gcm1
